Set: epstein-barr virus hepatitis
Species: Homo sapiens
Database: Harmonizome dataset GWASdb SNP-Disease Associations
Description: A viral hepatitis that results_in inflammation, located_in liver, has_material_basis_in Human herpesvirus 4 and has_symptom headache, has_symptom fatigue, has_symptom fever, has_symptom abdominal pain, has_symptom nausea, and has_symptom jaundice. (Human Disease Ontology, DOID_0050204)
Link: http://jjwanglab.org/gwasdb/gwasdb2/gwasdb2/go_trait/DOID:0050204
Set type: disease
Association: gene-disease associations by manual GWAS curation
Measurement: genetic association by data aggregation from genome-wide association and other genetic association studies

Genes (10):
- BTNL2 (butyrophilin like 2)
- BAG6 (BAG cochaperone 6)
- HLA-DRA (major histocompatibility complex, class II, DR alpha)
- EHMT2 (euchromatic histone lysine methyltransferase 2)
- HLA-DQB1 (major histocompatibility complex, class II, DQ beta 1)
- PBX2 (PBX homeobox 2)
- PRRC2A (proline rich coiled-coil 2A)
- GPANK1 (G-patch domain and ankyrin repeats 1)
- LY6G5B (lymphocyte antigen 6 family member G5B)
- AIF1 (allograft inflammatory factor 1)
